ZNF562 (zinc finger protein 562)
Homo sapiens, ChEA3 tissue library, prostate

Content: genes co-expressed with the factor in samples of this tissue

Co-expressed genes (300):
ATXN3, CCDC125, AKR1B15, SHPRH, SMAD2, REL, CYB5R4, ACOT11, FAM241A, KLRD1, CFLAR, FGF13, ERVW-1, WTIP, KYNU, AL023806.1, REV3L, ZNF493, B4GALNT2, HELB, AC073333.1, ZNF891, ZNF519, ZNF506, ZNF793,
CLN5, C4BPB, ZNF445, ALG11, RP11-10O17.1, ATP9B, CRYBB2P1, TMEM212, NEDD4, MBD5, HOOK3, ORC4, ANKLE1, C12orf76, ZNF587B, WDPCP, STK33, PLEKHA5, AGO3, MYORG, MPV17L, AC009060.1, OLA1P3, TEX9, NOPCHAP1,
HLA-DQA1, LINC02898, FSIP2, PDE6A, NPIPB4, CCDC122, SLC27A5, RP11-124L9.2, N4BP2L2, RP11-455G16.1, ZNF814, KIR3DX1, RPAP2, PCDHA4, TVP23C, GTF2IRD2, RP11-307A17.2, AL136097.1, TCAF2, ZSCAN30, CATSPER2, ODF2L, CNKSR3, KCNE4, FRK,
SLC35E3, HERC2P8, GSG1, SMG1P7, TMEM45A, ARL10, AC008072.1, ZNF26, ABCA9, HERC2P5, NIBAN3, APOL4, CDKL5, GK5, ALPK1, ARID1B, OPHN1, SLC14A2, BLOC1S6, INO80C, ZNF470, FAM221A, MIPOL1, ZFP14, DPY19L2P2,
GADL1, AMN1, ZNF333, ZNF431, ZC3H11D, ZNF670-ZNF695, UNC80, CEP43, KLF8, ARL17B, MTO1, RP11-437B10.1, TTC7B, POU5F2, SULT1B1, MDM4, CYB5R5, ASB3, INTU, TPH2, FAM47E, INTS6, TOGARAM2, BAZ2B, FAM227A,
RP11-9J18.1, PARP15, CARINH, ACSM2A, MTRFR, ZNF37BP, KCNJ5, KPNA5, FBXL2, CSPG4P12, ZNF200, RPS6KA5, STAG3, SPATA31G1, ZNF483, TET2, AC109486.1, ZNF621, MAGI2, ZNF587, DYNAP, NKTR, PPP2R2B, ZNF667, LRRTM2,
LRCH3, RP11-153M7.3, GALR1, ANKRD36, SFT2D2, CFAP54, NOTCH2NLA, HTRA4, SLFN12L, CA5B, C4orf36, MORC4, RP11-308D16.2, SHC4, TSSC2, C8orf34, PHC3, AC079753.4, TCTN1, DDHD1, SPATA6L, SMG1, ZNF37A, ZNF440, MCF2L2,
GYG2P1, RGPD6, CACNB4, AC017081.1, AC017081.3, ZNF841, CAPS2, RORA, CC2D2A, ZNF233, MACROD2, ABCA6, RP11-226E21.4, EFHC1, POLR2J3, ZNF875, SECISBP2, RBM47, FBXL20, ZNF571, HTN1, CHST12, ZNF280D, ACSM2B, ZNF382,
KLHL6, ATP10B, HYPK, CCDC30, GABPB2, WHAMMP2, LRRC57, SLC60A2, RGPD5, GLIPR1L2, ENOSF1, ZNF347, GPR82, ICA1L, ITK, EYS, LHFPL5, DMAC2L, TSHZ2, HLA-L, ZNF277, ZNF850, KRABD5, ZDHHC15, ADAM32,
PTCHD1, C2CD3, TBC1D8B, KIAA1328, MPDZ, UBN2, ASTN2, RP11-1023L17.1, PAPPA, PRSS48, CACNA1A, KATNAL2, HTN3, AC092881.1, CFAP70, EXOSC6, INO80D, GOLGA2P5, UGGT2, NXNL2, XKR9, ABCA5, MED28, POC1B, ZNF33A,
LRP2BP, ABI2, SPEF2, TIGD1, DMD, KCNV1, HYKK, FAM228B, SPDYA, SSTR2, ABCC9, IRGQ, CPLANE1, AP000347.2, TNRC6B, PEX26, MED9, CTC-281F24.3, WHAMMP3, BEST1, ARIH1, ASPA, AAK1, MLYCD, LPP,
RASGEF1B, MLANA, TYW5, ZNF439, PEAK1, ZNF417, HINFP, RP11-1264N5.1, ZBTB20, TMEM182, BCAS3, PPIP5K2, DCDC1, RP11-188C12.2, LRRK1, RUFY3, GCC2, MCFD2, NPAP1, UBAP1L, DIP2C-AS1, LRRC37A3, NFX1, PFN1P2, PCSK7
